MEOX1 (mesenchyme homeobox 1)
Homo sapiens, ChEA3 tissue library, hematopoietic

Content: genes co-expressed with the factor in samples of this tissue

Co-expressed genes (300):
DYNLT2, RPL23AP10, OR7D4, RP11-753E22.3, RPS4XP1, C2orf69P4, OR7E83P, WFDC9, RPL31P63, AC017079.3, KRT36, ACTR6P1, ALG3P1, MTND1P20, CRYGA, CTC-436P18.5, GFRA4, RPA2P3, RPL35AP26, AC138623.1, RANP2, SETD3, FXNP2, AGGF1P9, FRG2HP,
LRRC53, RP11-216F5.1, GAB4, HNRNPH1P3, AP004289.2, CTD-2008O4.1, AC005094.2, ANO9, HDAC7, OR8U8, FANCL, AC004129.9, CAMKMT, ORMDL2, CLUHP8, WDR13, PTGER3, PANK1, MBNL2, TRPT1, HLA-J, PHETA1, FTH1P22, RP13-461N9.2, MACIR,
RTL3, CST8, TSNARE1, CPLANE2, PRKAR1AP1, VPS51, POM121L3P, TRAPPC5, SARNP, GPR143, FBF1, RAB4B, LRTM2, TDRKH, AKR1C1, OR51I1, IMPG2, NTN1, OR4Q1P, ATP6V1E1P1, BACE1, RP3-522D1.2, ACSM3, CFAP46, VILL,
RP11-562A8.1, AC104131.1, RP11-96K14.1, RP11-350E12.6, RP11-775A1.2, RP11-12D5.4, RP11-467N20.11, AJ239321.3, TBC1D3P6, UBQLN4P2, AC013269.5, UNC93B8, CTD-2613O8.1, RP11-124D2.1, ZNF90P2, AC016831.3, IQCF5, RPSAP68, ANKRD60, RP11-83M16.4, IFITM5, RP11-6F2.3, GPR42, RP4-631H13.5, OR52E8,
CTD-2008P7.5, OR5A1, RP11-726G23.6, FAM184B, C6orf52, SCEL, RPL23AP89, RP11-844P9.4, CA5AP1, TAL1, OR5G4P, MRPS21, RP11-60C6.8, CCT8, ACER3, EIF2S2, KRTAP23-1, OR5AC1, RP1-172I22.1, RP11-154D9.1, LRRC30, ACE3P, OR1P1, OR4A19P, RP11-521P1.1,
PCDHB13, SLC20A1P2, HTR5A, OR5B12, RP13-644M16.3, OR10H4, HDAC1P2, CTD-2151A2.2, RP11-96J15.1, RP11-382M14.1, OR5H3P, ANP32BP2, RP11-460B17.1, KRTAP11-1, RP11-228G3.1, RP11-417J1.3, FDPSP5, OR2E1P, LY6D, MTND1P35, RP1-48J14.1, CTD-2183H9.7, RP11-84O12.3, OR4A8, RBMY2NP,
PRSS3P5, UTP14C, AC002069.5, OR51S1, OR52J3, KRTAP24-1, OR2V1, RP11-19P22.2, RP11-218E15.1, SDHCP1, GALNS, RP5-1055C14.6, SPINK14, RPS6P25, BEX2, RCBTB2P1, RNF138P2, OR51B8P, AC127383.1, MYOD1, MPP7, AC011999.1, GGA3, KIF13A, RP11-509P12.1,
FFAR3, HSD3B2, PSMC5, CTD-2007F2.1, H3-4, OR5AZ1P, CTD-2515C13.1, RP11-541M12.3, RP11-221H10.1, AC240274.1, TRIM60P13, RP11-206P5.2, RBPJP6, QTGAL, NPR3, KRTAP12-1, OR10Q1, KRT17P4, ZNF197, RP11-221H10.2, RP11-573C10.1, MST1P2, TPP2, RPSAP55, RPL35AP33,
SORCS3, HNRNPRP2, HSPA8P13, CTD-2049O17.1, XXBAC-B476C20.11, GOLGA6L10, PHKG1P2, CTXN2, PDCL3P7, VN1R104P, CTD-2522B17.8, OR51H2P, NPY4R, TMEM63C, KRT8P6, RBM10, STRA8, RP5-1115A15.2, PRAMEF5, NOTUM, SKOR2, CTC-575D19.1, FCHO2, CRNN, AC144838.3,
ASCL5, RP11-229P13.27, TIMM8BP2, RP4-803A2.2, ZNF663P, RP11-403B2.10, SLC25A43, ADAMTS20, FAM8A4P, ULBP3, ZNF626, PNLIPRP3, HNRNPKP5, RP11-440D17.5, OR8B4, BUD13P1, CCDC141, ARHGAP42P3, SPATA31E1, NPTN, RP11-67P15.1, HSPE1P12, MST1L, OR4K5, NOC2LP2,
AC114812.9, GPRIN2, FRG2JP, LDHBP2, MTND4P21, GARIN1B, AC008753.3, MTCYBP28, SLC29A4P1, PRPF3, DRG1, CTD-2309H9.4, SYT14, ARID5A, SPATA3, KRT24, CTC-278L1.1, ASB15, PCP4L1, FAM120A, ZNF454, AC009091.1, PRB2, DMRT3, PRAMEF15,
MRPS18BP1, HMGN1P6, AK7, RARRES2P6, TCF3P1, RP11-87O11.1, ZNF329, AC134915.1, METTL1, GNG5P3, NPY4R2, RP11-375A20.1, FRG2IP, RBMXL2, PLPPR5, GABRB1, NADK, TRAV5, OR2A42, RP11-7F18.1, TRUB1, IGHV3-54, GGTLC5P, MROH5, RP3-340B19.5
